Set: Epithelial Cell Breast Human
Species: Homo sapiens
Database: Enrichr library CellMarker 2024
Set type: marker genes of a cell type
Resource: http://bio-bigdata.hrbmu.edu.cn/CellMarker/

Genes (22):
ALCAM, ALDH1A3, CDH1, CHKA, CLDN12, CXADR, EPCAM, ESR1, ETFA, KIT, KRT14, KRT18, KRT5, KRT8, MCAM, OCLN, PIP, S100A9, SDC1, SMN1, TJP1, ZEB1
